Organism: Bos taurus
Source: Gene Ontology annotations
Aspect: biological process
Further genes annotated only to more specific terms: 743
Evidence codes: IBA biological aspect of ancestor; IEA electronic annotation; ISS sequence or structural similarity

Genes annotated directly (4):
- KRT25 (keratin 25): involved in, IEA; ISS
- MAST1 (microtubule associated serine/threonine kinase 1): involved in, IBA; IEA
- SH3BGRL3 (SH3 domain binding glutamate rich protein like 3): involved in, ISS; IBA; IEA
- SNUPN (snurportin 1): involved in, ISS; IEA

Genes annotated directly: involved in, IEA (53):
FMNL2 ACTRT2 CYLC1 TUBE1 TEDC1 TEDC2 SYNE3 AVIL TUBB2B LMNB2 PAK5 VILL SEPTIN9 CAP2 CCL11 TUBD1 SPTBN2 ADD1 CCL2 ABLIM2 PRICKLE1 GAN ACTR10 TNIK LMNA
CYLC2 ACTG2 BFSP1 BLOC1S6 LOC100295712 ANK3 CDC42BPA CAP1 ABLIM1 FMNL3 SVIL SEPTIN7 VIL1 CNTNAP1 ACTG1 DIAPH3 MYH9 SIPA1L3 FGD1 DMTN TUBB4A AGRN KIF3C FMNL1 ACTL9
TUBAL3 ADD3 LOC533307

Genes annotated directly: involved in, IBA (9):
ARHGAP10, FGD2, NAA25, PACSIN1, RANBP10, RANBP9, SORBS3, STRIP1, STRIP2

Genes annotated directly: involved in, ISS (4):
DPYSL2, MICAL3, MICAL2, CCL3

GO term: cytoskeleton organization
A process that is carried out at the cellular level which results in the assembly, arrangement of constituent parts, or disassembly of cytoskeletal structures.
Identifier: GO:0007010
Synonyms: cytoskeleton organisation
Parent terms: is a organelle organization
Child terms with annotated genes: microtubule cytoskeleton organization (384); actin cytoskeleton organization (337); cortical cytoskeleton organization (31); establishment or maintenance of cytoskeleton polarity (6); septin cytoskeleton organization (3); intermediate filament cytoskeleton organization (72); presynaptic cytoskeleton organization (2); postsynaptic cytoskeleton organization (9)
